# CSPP1

Organism: Homo sapiens
Source: miEAA, NPInter mature

microRNAs (39):
hsa-miR-125b-2-3p, hsa-miR-2114-3p, hsa-miR-381-3p, hsa-miR-324-3p, hsa-miR-1297, hsa-miR-454-3p, hsa-miR-412-3p, hsa-miR-489-3p, hsa-miR-187-3p, hsa-miR-26a-2-3p, hsa-miR-148b-3p, hsa-miR-26b-3p, hsa-miR-93-3p, hsa-miR-1283, hsa-miR-517c-3p, hsa-miR-1197, hsa-miR-499a-3p, hsa-miR-562, hsa-miR-641, hsa-miR-135b-3p, hsa-miR-101-3p, hsa-miR-516b-3p, hsa-miR-199a-3p, hsa-miR-374a-3p, hsa-miR-374b-3p,
hsa-miR-3117-3p, hsa-miR-517-5p, hsa-miR-205-3p, hsa-miR-199b-3p, hsa-miR-300, hsa-miR-582-3p, hsa-miR-222-3p, hsa-miR-1231, hsa-miR-607, hsa-miR-135a-5p, hsa-miR-148a-3p, hsa-miR-936, hsa-miR-505-3p, hsa-miR-3129-5p
